Disease: autosomal dominant nonsyndromic deafness 37
Species: Rattus norvegicus
Database: Alliance of Genome Resources disease annotations
Description: An autosomal dominant nonsyndromic deafness that has material basis in heterozygous mutation in the COL11A1 gene on chromosome 1p21.1.
Identifier: DOID:0070601
Synonyms: autosomal dominant deafness 37; DFNA37; HEARING LOSS, AUTOSOMAL DOMINANT 37
Parent terms: is a autosomal dominant nonsyndromic deafness
Evidence codes: IEA electronic annotation

Associated genes (1):
- Col11a1 (collagen type XI alpha 1 chain): implicated via orthology, IEA based on COL11A1 (Hsa)
